Organism: Macaca mulatta
Source: Gene Ontology annotations
Aspect: biological process
Evidence codes: IBA biological aspect of ancestor; IEA electronic annotation

Genes annotated directly (1):
- FNBP1L (formin binding protein 1 like): involved in, IBA; IEA

Genes annotated directly: involved in, IEA (4):
FCHO2, CHMP2A, SNX3, HGS

Further genes annotated to more specific terms (34):
VAMP7, ADGRB1, AURKB, MEGF10, GSN, ARHGAP25, CDC42, CLCN2, ARF1, SPIRE1, THBS1, BIN2, SH3BP1, PLK1, BECN1, XKR8, ARHGAP12, SMURF1, AIF1, SNX9, A0A5F8A5R9, ALKBH4, SNX18, RAC1, RHOA,
FCGR1A, XKR7, ELMO1, MYH9, SNX33, XKR4, SPIRE2, GULP1, MSR1

GO term: membrane invagination
The infolding of a membrane.
Identifier: GO:0010324
Parent terms: is a membrane organization
Child terms with annotated genes: engulfment of target by autophagosome (1); plasma membrane invagination (33)
